Organism: Mus musculus
Source: miEAA, miRTarBase mature

microRNAs (1):
- mmu-miR-301b-3p

microRNA set: Arhgap29
